# congenital disorder of glycosylation type IIv

Organism: Drosophila melanogaster
Source: Alliance of Genome Resources disease annotations
Evidence codes: IEA electronic annotation

A congenital disorder of glycosylation type II that is characterized by neurodevelopmental delay and variable facial dysmorphisms and that has material basis in homozygous or compound heterozygous mutation in the EDEM3 gene on chromosome 1q25.

Associated genes (1):
- Edem2 (ER degradation enhancer, mannosidase alpha-like 2): implicated via orthology, IEA based on EDEM3 (Hsa)

Identifier: DOID:0051050
Synonyms: CDG2V; congenital disorder of glycosylation, type 2V; EDEM3-RELATED DISORDER
Parent terms: is a congenital disorder of glycosylation type II; is a autosomal recessive disease
